Organism: Homo sapiens
Source: Harmonizome
Sets of proteins targeted by drugs by data aggregation

DARBUFELONE MESYLATE: AR
BX 471: CCR1
A-123189: ADRA1B, ADRA1D, ADRA1A
BCL6 PROTAC A19: BCL6
VOLANESORSEN: APOC3, BCHE
ANTIFUNGAL AGENT: CYP19A1, ABCB1
  An antimicrobial agent that destroys fungi by suppressing their ability to grow or reproduce. Antifungal agents differ from industrial fungicides in that they defend against fungi present in human or animal tissues. (Chemical Entities of Biological Interest Ontology, CHEBI_35718)
L-163,101: AGTR1
RECOMBINANT INTERLEUKIN 10: OSM, HSPB2, PTGER1, ALK
OMACETAXINE MEPESUCCINATE: TERT, BIRC5, ABL1, FLT3
MARIJUANA: CSH1, IL2, BDNF, ABCB1
OLODANRIGAN: AGTR2
DIFLUBENZURON: AHR, RXRA
  A benzoylurea insecticide that is urea in which a hydrogen attached to one of the nitrogens is replaced by a 4-chlorophenyl group, and a hydrogen attached to the other nitrogen is replaced bgy a 2,6-difluorobenzoyl group. (Chemical Entities of Biological Interest Ontology, CHEBI_34703)
2-MERCAPTOBENZIMIDAZOLE: EHMT2, CYP3A4, AR
FENBUCONAZOLE: NFE2L2, AR
  A racemate comprising equimolar amounts of (R)- and (S)-fenbuconazole. A fungicide used to control a range of diseases including powdery mildew, black rot and scab. (Chemical Entities of Biological Interest Ontology, CHEBI_81762)
CHEMBL:CHEMBL1481721: BRCA1
BIMAGRUMAB: ACVR2A, ACVR2B
ZANOTERONE: AR
ICI118551: ADRB3, ADRB2
CHEMBL:CHEMBL1600564: CDC25B
METHYLDOPATE HYDROCHLORIDE: ADRA2A, ADRA2B, ADRA2C
2,4-DINITROPHENOL: GPR35, RORC, NFE2L2, AR
  A dinitrophenol having the nitro groups at the 2- and 4-positions. (Chemical Entities of Biological Interest Ontology, CHEBI_42017)
L-644,698: PTGDR
[19F]-HALOPERIDOL: ALB
TOLYLFLUANID: AR
EU-DTPA-HC3A: C3AR1
UMBRALISIB: CSNK1E, PIK3CD, PIK3CG
WARFARIN POTASSIUM: VKORC1, AR
SKF-83566: ADCY2, DRD5, DRD1
NVP-AEW541: IGF1R, PTEN, BRAF, PIK3CA
[ALA11,22,28]VIP: ADCYAP1R1, VIPR2, VIPR1

Collection: DGIdb Drug Targets 2026
